LAP3 (bleomycin hydrolase)
Saccharomyces cerevisiae, TFLink, small- and large-scale evidence

Targets (29):
MIG1, MAL31, MGA1, RGI2, ECM5, CLN1, CEG1, GAL4, URA1, ARG1, MAL12, SOR2, MLH2, RIB4, PHO5, ARI1, URC2, GAL80, HXT16, HXT15, HXT13, SCW10, ZAP1, LAP3, CTS1,
HXT10, HXT17, URA3, MDH2
